Organism: Mus musculus
Source: Mouse Genome Informatics, Mammalian Phenotype annotations of single-gene genotypes

Genes whose perturbation gives this phenotype (1):
- Kcna1 (potassium voltage-gated channel, shaker-related subfamily, member 1): Kcna1<mceph>/Kcna1<mceph> PMID:8995755

Phenotype: chromodacryorrhea
shedding of red or blood-stained tears due to continuous or excessive secretion of porphyrin from the Harderian gland; as these secretions overflow from the eye and drain through the nasal passages to exit the nares dark rust-colored staining, or crust, can be seen around the eyes and nostrils; these secretions may be transferred to the paws and muzzle during grooming; red tears may be associated with nutritional deficiencies, chronic physiological stress, chronic light exposure, or dacryoadenitis
Identifier: MP:0013468
Synonyms: bloody tears; red lacrimal secretion; red tears
Parent terms: is a abnormal tear production
